transmembrane receptor protein tyrosine kinase activity (GO:0004714)
Mus musculus, miEAA, GO Annotations indirect mature

microRNAs (72):
mmu-let-7b-5p, mmu-miR-124-5p, mmu-miR-128-3p, mmu-miR-129-5p, mmu-miR-146a-3p, mmu-miR-149-5p, mmu-miR-17-5p, mmu-miR-181a-5p, mmu-miR-185-5p, mmu-miR-1896, mmu-miR-1930-5p, mmu-miR-193b-3p, mmu-miR-200a-3p, mmu-miR-200b-3p, mmu-miR-200c-3p, mmu-miR-204-5p, mmu-miR-218-5p, mmu-miR-219a-5p, mmu-miR-221-3p, mmu-miR-222-3p, mmu-miR-223-3p, mmu-miR-27a-3p, mmu-miR-27b-3p, mmu-miR-3064-5p, mmu-miR-3085-3p,
mmu-miR-3088-3p, mmu-miR-30a-5p, mmu-miR-30c-5p, mmu-miR-30e-5p, mmu-miR-324-3p, mmu-miR-329-3p, mmu-miR-340-5p, mmu-miR-343, mmu-miR-344d-3p, mmu-miR-344e-3p, mmu-miR-3473a, mmu-miR-3473c, mmu-miR-34b-5p, mmu-miR-362-3p, mmu-miR-362-5p, mmu-miR-410-3p, mmu-miR-429-3p, mmu-miR-433-3p, mmu-miR-466d-5p, mmu-miR-466f-3p, mmu-miR-466h-3p, mmu-miR-466i-3p, mmu-miR-466i-5p, mmu-miR-466k, mmu-miR-466l-3p,
mmu-miR-466l-5p, mmu-miR-466m-3p, mmu-miR-466o-3p, mmu-miR-466q, mmu-miR-467f, mmu-miR-5101, mmu-miR-669c-3p, mmu-miR-672-5p, mmu-miR-673-5p, mmu-miR-6902-3p, mmu-miR-694, mmu-miR-7008-3p, mmu-miR-7026-3p, mmu-miR-703, mmu-miR-714, mmu-miR-741-3p, mmu-miR-760-3p, mmu-miR-7b-5p, mmu-miR-872-5p, mmu-miR-875-3p, mmu-miR-882, mmu-miR-9-5p
